# positive regulation of locomotion

Organism: Rattus norvegicus
Source: Gene Ontology annotations
Aspect: biological process
Further genes annotated only to more specific terms: 716
Evidence codes: IEA electronic annotation; IMP mutant phenotype; ISO sequence orthology; ISS sequence or structural similarity

Any process that activates or increases the frequency, rate or extent of locomotion of a cell or organism.

Genes annotated directly (4):
- Bmpr2 (bone morphogenetic protein receptor type 2): involved in, IEA
- Popdc1 (popeye domain cAMP effector 1): involved in, ISS; ISO
- Ar (androgen receptor): involved in, IMP PMID:28776866
- Ntsr1 (neurotensin receptor 1): involved in, IMP PMID:17356568

Identifier: GO:0040017
Synonyms: up regulation of locomotion; up-regulation of locomotion; upregulation of locomotion
Parent terms: is a regulation of locomotion; is a positive regulation of biological process
Regulates: positively regulates locomotion
Child terms with annotated genes: positive regulation of chemotaxis (164); positive regulation of locomotion involved in locomotory behavior (3); positive regulation of cell motility (699)
